Organism: Homo sapiens
Source: Enrichr library Tabula Sapiens
Set type: marker genes of a cell type
Resource: https://tabula-sapiens-portal.ds.czbiohub.org/

Genes (100):
RPLP2 VIM MT-ND1 TMSB4X RPL7A RPL21 RPL8 RPS24 RPL18A RPL13A HSPA1A JUN RPS15 RPS3 RPL27A RPL18 MT-ND4 B2M MT-ND5 RPS6 RPL31 TPSAB1 RPL35 TXNIP RPS16
RPS3A BTG1 RPS21 RPL36 TPT1 RPL35A RPLP1 TOMM7 RPS5 PTMA RGS2 S100A4 RPL19 RPL23A RPL37A RPL28 HSP90AA1 RPSA RPL7 MT-ND3 RPL32 MT-CO2 RPL3 RPL36AL RPL12
MT-CO3 RPS20 RPL6 RPS28 UBA52 RPS27 RPS7 RPL26 RPS27A FTL RPS13 RPL14 RACK1 EIF1 RPL11 RPL38 NACA RPL34 RPL27 EEF1A1 RPL10A RPL41 RPS4X RPS14 PFDN5
RPS19 RPL30 MS4A2 RPS15A RPL29 MT-CO1 MT-ND2 SRGN MT-CYB RPL5 RPS23 MT-ATP6 RPL37 RPL15 RPS29 RPS8 TMSB10 RPS18 RPS11 RPL39 RPL9 RPS2 RPS25 FAU FTH1

Set: Prostate-mast Cell
